Organism: Homo sapiens
Source: Gene Ontology annotations
Aspect: cellular component
Evidence codes: IBA biological aspect of ancestor; IDA direct assay; IEA electronic annotation; ISS sequence or structural similarity; NAS non-traceable author statement; TAS traceable author statement

Genes annotated directly (4):
- SDHB: part of, NAS PMID:30030361; IDA PMID:37098072; ISS; IEA
- SDHC: part of, NAS PMID:30030361; IDA PMID:37098072; TAS PMID:9533030; ISS; 2 more
- SDHD: part of, NAS PMID:30030361; IDA PMID:37098072; TAS PMID:9533030; ISS; 2 more
- SDHA: part of, NAS PMID:30030361; IDA PMID:37098072; TAS PMID:7550341; ISS; 2 more

GO term: respiratory chain complex II (succinate dehydrogenase)
A part of the respiratory chain, containing the four polypeptide subunits of succinate dehydrogenase, flavin-adenine dinucleotide and iron-sulfur. Catalyzes the oxidation of succinate by ubiquinone. Connects the TCA cycle with the respiratory chain.
Identifier: GO:0045273
Parent terms: is a membrane protein complex; is a respiratory chain complex; is a oxidoreductase complex
